Organism: Saccharomyces cerevisiae
Source: YeastEnrichr library KEGG 2019
Set type: genes taking part in a curated pathway

Genes (36):
HSP104, SSA1, TPK1, SIR2, MSN4, RAS2, KOG1, MSN2, HST4, SCH9, TOR1, SSB2, SSA4, RIM15, CTA1, SSA2, HST3, TPK2, TOR2, MRP1, SSA3, HST2, SNF4, RPD3, PNC1,
SOD2, SOD1, RAS1, CTT1, RSM26, ATG5, GIS1, HST1, GPR1, TPK3, CYR1

Gene set: Longevity regulating pathway
